microRNA set: notochord development (GO:0030903)
Species: Mus musculus
Database: miEAA, GO Annotations indirect mature

microRNAs (27):
mmu-let-7e-5p mmu-miR-1195 mmu-miR-1199-5p mmu-miR-124-3p mmu-miR-124-5p mmu-miR-1264-5p mmu-miR-129-5p mmu-miR-133a-3p mmu-miR-133b-3p mmu-miR-145a-5p mmu-miR-185-5p mmu-miR-202-3p mmu-miR-202-5p mmu-miR-206-3p mmu-miR-29a-3p mmu-miR-29b-3p mmu-miR-3089-5p mmu-miR-343 mmu-miR-3473a mmu-miR-3473c mmu-miR-375-3p mmu-miR-5135 mmu-miR-546 mmu-miR-665-3p mmu-miR-712-5p
mmu-miR-804 mmu-miR-882
